STH PVALB-PITX2 Glut, allen brain
Homo sapiens, Human Reference Atlas ASCT+B tables

Located in: subthalamic nucleus
Organ: allen brain
References: https://doi.org/10.64898/2025.12.15.694538

Gene markers (2):
- NTNG2 (netrin G2)
- PITX2 (paired like homeodomain 2)
